Organism: Homo sapiens
Source: miEAA, NPInter mature

microRNAs (11):
hsa-miR-1253, hsa-miR-125a-3p, hsa-miR-125b-1-3p, hsa-miR-29a-3p, hsa-miR-29b-2-5p, hsa-miR-29c-3p, hsa-miR-4319, hsa-miR-501-3p, hsa-miR-502-3p, hsa-miR-767-3p, hsa-miR-941

microRNA set: SUV420H2
